Organism: Aspergillus nidulans FGSC A4
Source: Gene Ontology annotations
Aspect: biological process
Evidence codes: IEA electronic annotation

Genes annotated directly (2):
- ANIA_00167 (translation initiation factor eIF2B subunit alpha): involved in, IEA
- ANIA_01521 (DNA-directed RNA polymerase II subunit RPB7): involved in, IEA

Further genes annotated to more specific terms (1):
- ANIA_04315 (putative AAA family ATPase GCN20)

GO term: positive regulation of translational initiation
Any process that activates or increases the frequency, rate or extent of translational initiation.
Identifier: GO:0045948
Synonyms: up regulation of translational initiation; up-regulation of translational initiation; upregulation of translational initiation
Parent terms: is a regulation of translational initiation; is a positive regulation of translation
Regulates: positively regulates translational initiation
Child terms with annotated genes: positive regulation of translational initiation in response to stress (1)
